ZSWIM3 (Homo sapiens): relations recorded in MSigDB transcription factor motif sets

ZSWIM3 has its expression controlled by ESRRA; HNF4A; NR2F2; PAX4; PITX2; PPARA; PPARG; VDR.